# SCFD1

Organism: Homo sapiens
Source: miEAA, NPInter precursor

microRNAs (2):
hsa-mir-411, hsa-mir-6807
